Gene set: PMC8145441-REVISED Supplementary Table 2 Light.Xlsx-H MSS HS 5mC-Gene MAP3K14
Species: Homo sapiens
Database: Enrichr library Rummagene kinases
Study: PMC8145441
Set type: gene sets mined from supplementary tables of open-access papers
Resource: https://rummagene.com/

Genes (421):
A2M, A3GALT2, ABTB3, ACTBL2, ACYP2, ADAMTS9, ADCY9, AKAP13, ALKBH3, ALOX5, ALPK3, AMPD2, ANK1, ANKRD50, ANKS1B, AP1G2, ARFGEF3, ARHGAP26, ARHGAP6, ARHGEF10, ARHGEF10L, ARHGEF15, ARMCX1, ARMCX5, ARMH1,
ARMH4, ARNT2, ARPC4, ATAD3A, ATAD3B, ATAD3C, ATE1, ATXN1, BACH2, BAIAP2, BARX1, BBS1, BCL2, BCL6, BDKRB1, BMAL1, BPGM, BRD2, BRD3, BRF1, BRICD5, BRSK2, BTBD9, C1QTNF2, C2CD2,
C2CD2L, CACNG6, CALCA, CAMTA1, CAPN2, CARHSP1, CARS1, CASD1, CBFA2T2, CCDC157, CCDC34, CCL24, CD79B, CD8A, CDC14B, CDC14C, CDC16, CDH13, CDH23, CDKAL1, CDKN2A, CDKN3, CDX1, CEMIP, CEP162,
CEP170B, CHRNB3, CLDN24, CLIP4, CNGB1, CNTRL, COG1, COPRS, CPNE4, CRTC1, CRY1, CSNK1E, CUX2, CYB5D1, CYP2E1, DAB1, DAB2, DCAF6, DCDC2C, DCT, DDC, DDOST, DDX10, DDX31, DECR2,
DHCR24, DIPK1C, DKC1, DLGAP2, DNAH11, DNAH17, DNAH9, DNAJB14, DNAJC16, DOCK1, EEFSEC, EGF, ELFN1, EMX2, ENC1, ENOX1, ENPP6, EP400, ERICH1, ERO1A, ETV4, ETV5, ETV6, EVPL, EXT2,
FAH, FAM110C, FARP1, FAT4, FBXO15, FDX1, FERMT3, FHIT, FLNA, FMNL1, FNDC1, FOXE1, FRA10AC1, FSIP1, GALNT10, GALNT18, GCA, GDPD5, GET3, GET4, GJB3, GLI2, GNB1, GRAP2, GRIN2B,
GRK2, GTF2IRD1, GTF3C1, GTSE1, HARS1, HCAR2, HCAR3, HEATR3, HEATR4, HGS, HIVEP3, HLA-DMB, HLA-DRB1, HLA-DRB3, HLA-DRB4, HLA-DRB5, HMGCL, HNF1B, HSPB9, HTATSF1, IL21R, ILF2, INA, INO80D, IRS4,
ISLR2, ITFG2, ITGA11, JAKMIP1, JAZF1, JPH1, KCNAB1, KCNIP1, KDM6B, KIRREL1, KNL1, KTN1, LAMC1, LHFPL2, LIMS1, LPGAT1, LRCH1, LRP1, LRRC73, LUC7L3, LYNX1, LYNX1-SLURP2, LYPD4, MAB21L4, MACROD1,
MACROD2, MAD1L1, MAGOH, MAML3, MAP2K7, MAP3K20, MAPT, MGAT5, MITF, MMP13, MPIG6B, MROH1, MSI1, MVK, MYADML2, MYG1, MYH14, MYO10, NAPA, NCBP2, NCBP2L, NEK7, NELFA, NEURL4, NFAM1,
NME6, NOTCH1, NPAS2, NPTX1, NRSN1, NSMF, NTNG2, OARD1, OLIG3, PACS2, PALLD, PALM, PARD3B, PAX7, PCCA, PCDHB10, PCDHB9, PCDHGA4, PEMT, PFKP, PHACTR3, PHF21B, PHLDA1, PHYHIP, PIK3C3,
PIK3CG, PKLR, PLAAT3, PLAU, PLCXD3, PLEKHA7, PLOD3, PLPP3, PLXNA1, POMGNT2, POU3F3, POU5F1, POU5F1B, PPFIA1, PPP2R2B, PRDM6, PRKAG2, PRKCA, PROM2, PRPS2, PRPSAP2, PRR23A, PRR23B, PRR23C, PSKH1,
PTGR3, PTK2, PTPRE, PTPRN2, PYGM, RAB11FIP4, RAD51B, RAPGEF1, RAPGEF6, RASIP1, RBFOX1, RBM47, RERG, RFTN1, RGL1, RGS12, RGS2, RHOBTB1, RHOJ, RILP, RIPOR2, RNF216, RNFT1, ROBO1, ROBO2,
ROBO3, RP1L1, RPIA, RPS25, RPS3, RPS6KA2, RPS6KC1, RPTOR, RRAD, RRAGB, RREB1, RRP12, RUNX2, RUNX3, RXRB, S100A9, SAE1, SAMD12, SBNO2, SCIN, SDC4, SDE2, SDK1, SEC61A2, SELENOS,
SERINC2, SERPINB2, SERTM1, SF3B5, SFXN5, SH3RF1, SH3RF3, SHD, SIPA1L3, SKI, SLC12A4, SLC17A6, SLC1A3, SLC23A2, SLC35B1, SLC36A1, SLC52A3, SLC6A5, SLC7A1, SLC7A5, SLX4IP, SMOC2, SMU1, SNRPE, SNX16,
SORCS2, SP9, SPATA32, SPG7, SPIB, SPTBN1, SRL, SRPK1, SRRM3, SRSF4, SRSF5, STARD13, STAT4, STK32C, STXBP2, SUPT3H, SYNE2, SYTL3, TAF4, TANC1, TC2N, TCEA1, TCF4, TGFBI, TGFBR3,
TJP3, TLE2, TMEM132D, TMEM181, TMEM240, TMEM63A, TMEM91, TMEM95, TMF1, TNIK, TNPO2, TNR, TNRC18, TNS2, TP63, TPRG1L, TPTEP2-CSNK1E, TRRAP, TTC39A, TTLL5, TTLL6, TYR, UBA6, UBE2O, UBXN4,
USP1, VTA1, VWCE, VWF, WDR97, WWC2, WWOX, XPO4, YIF1A, ZBTB17, ZBTB44, ZCCHC10, ZCCHC14, ZFYVE27, ZFYVE28, ZIC1, ZNF169, ZNF185, ZNF341, ZNF652, ZNF780A
